Set: gut granule development variant WBPhenotype:0000103
Species: Caenorhabditis elegans
Database: WormEnrichr library RNAi Phenotypes WormBase 2018
Set type: genes associated with a phenotype

Genes (15):
cbs-1, cye-1, eps-8, gld-2, gld-3, hut-1, lmp-1, lrr-1, neg-1, pad-2, pos-1, rba-1, rev-1, rpn-8, sma-5
